Gene list: Basophill percentage 30220 raw
Species: Homo sapiens
Database: Enrichr library UK Biobank GWAS v1
Set type: genes mapped to variants associated with a trait
Resource: https://www.ukbiobank.ac.uk/tag/gwas/

Genes (220):
ABCA13, ABCC4, ACKR1, ACSL5, ADGRB3, AFF1, AFF2, AGMO, AMY1C, APBB1IP, ARHGAP9, ARMC1, ARMCX1, ASPG, ATP2B1, AZU1, BCL2, BCL6, BICC1, BIN2, BPI, BZW1, C16orf78, CALN1, CAPN8,
CCR1, CCR3, CDH13, CDH4, CDH8, CDK6, CDKN2D, CDR1, CEBPA, CEBPD, CEBPE, CELA1, CEMIP, CEP135, CHD7, CMC1, CPNE5, CRIM1, CTNNA2, CXCL2, CYP26A1, DAB1, DACT1, DAOA, DCAF8L2,
DEFA1, DEFA5, DIP2B, DOCK10, DSTYK, DTWD2, EDA2R, EDIL3, EIF4G3, ELF2, ELMO1, EPHA7, ERAP1, ERCC3, ESRP2, ETS1, EXT1, FAM53B, FCGR2B, FCGR3B, FHIT, FIGN, FMN1, FMR1, FOS,
FRAT1, FRRS1L, FSCB, GALC, GDPD1, GK, GLOD5, GMEB1, GMIP, GPC5, HIP1, HOXA13, HS6ST1, HYAL3, ID2, IFI30, IKZF1, IKZF2, IQGAP1, IRX6, ITGA1, JMJD1C, KCNE3, KCNJ15, KCNQ1,
KCNQ5, KDM8, KIAA0930, KIF16B, KIF21A, KIRREL3, KLHL1, LARP4B, LINC02869, LITAF, LMNB1, LONRF2, LUZP4, MAN1A2, MICAL3, MRPL48, MTREX, MYB, MYO1C, MYO1F, MYZAP, NAA30, NAV2, NBEA, NCAM1,
NCLN, NFKB1, NID1, NR2F1, NUDT7, OBI1, OPCML, P2RY1, P2RY2, PADI4, PAM, PARD3, PIAS1, PLCL2, PLXNA4, POU3F3, POU5F1B, PPP1CC, PPP2R5A, PRDM2, PRICKLE2, PRKCH, PSMD3, PTDSS1, PTGFR,
PTPRN2, QTGAL, RABL6, RAD51B, RAPGEF2, RASGRP4, RBFOX1, RBX1, RFPL4A, RPA4, RPE65, RPN1, RSPO2, RUNX1T1, S100A9, SAXO6, SCD, SDK1, SEL1L, SEPTIN9, SFTA3, SHANK2, SLC22A8, SLC35B4, SLC36A1,
SLC39A10, SLC46A3, SLCO4A1, SNX21, SNX7, SOX11, SPANXN1, SPIDR, SPRTN, SPRY1, SPSB1, SUZ12, TANC2, TAPT1, TAS2R1, TASP1, TDRD3, TENT5A, TENT5C, THADA, TLE4, TM7SF3, TMC5, TMX1, TNFRSF10C,
TNR, TRAK2, TRAM2, TRPM3, TSLIG3A, TTYH2, UBE2V2, VEGFC, VPS26A, WAC, XKR4, YWHAB, ZEB2, ZFHX3, ZNF284, ZNF414, ZNF701, ZNF786, ZP1, ZYX
